# Richieri Costa Pereira syndrome

Organism: Homo sapiens
Source: Enrichr library Rare Diseases AutoRIF ARCHS4 Predictions
Set type: genes associated with a disease
Resource: https://amp.pharm.mssm.edu/geneshot/

Genes (200):
ADISSP, ADRM1, AHCY, ALYREF, AP2S1, APRT, ARMC6, ATAD3A, AURKAIP1, AURKB, BANF1, BTF3, BYSL, C1QBP, CAD, CCDC124, CCDC137, CCDC86, CCNA2, CCNB1, CCT3, CCT4, CCT5, CCT6A, CCT7,
CDC20, CDC25A, CDC45, CDC6, CDCA5, CHCHD2, CKS1B, CTPS1, CYC1, DCTPP1, DDX54, DHX37, DTYMK, DYNC2I2, E2F1, EBNA1BP2, EIF3B, EIF3I, EIF4EBP1, EIF5A, EIF6, EMD, ERH, ESPL1, FBL,
FEN1, GADD45GIP1, GAPDH, GEMIN4, GINS2, GMNN, GPATCH4, GRWD1, H2AX, HNRNPAB, HNRNPF, HNRNPM, HSD17B10, IFRD2, IPO4, KHSRP, KIF22, KIF2C, KIF4A, KIFC1, LMNB2, LRRC59, LSM4, MCM2, MCM3,
MCM4, MCM5, MCM7, MDH2, MIF, MRPL11, MRPL12, MRPL14, MRPL28, MRPL37, MRPL4, MRPS2, MRPS34, MRTO4, MTHFD1, MYBBP1A, MYBL2, NAA10, NCAPG2, NCAPH, NDUFS6, NHP2, NME1, NME2, NME4,
NOC2L, NPM3, NUDC, PA2G4, PARP1, PCNA, PDAP1, PDCD5, PES1, PGAM1, PHB1, PHB2, PKMYT1, PLK1, POC1A, POLD1, POLD2, POLR2E, POP7, PPIA, PPM1G, PPP1R14B, PPP4C, PPP5C, PRC1,
PRELID1, PRMT1, PRMT5, PRPF19, PRPS1, PSMA7, PSMB7, PSMC3, PSMD2, PSMD8, PSME3, PSMG1, PTBP1, PUF60, PYCR1, RAN, RANBP1, RBM42, RCC1, RFC2, RNASEH2A, RPL8, RPS10, RPS15, RPS17,
RPS5, RRM2, RRP9, RRS1, RUVBL1, RUVBL2, SAE1, SHCBP1, SIGMAR1, SIVA1, SLBP, SLC1A5, SLC39A1, SMARCB1, SNRPA, SNRPB, SNRPC, SNRPD3, SRM, SSNA1, SSRP1, STIP1, STOML2, STRA13, TACC3,
TCF19, TCOF1, TIMM13, TK1, TOMM40, TPX2, TRAP1, TRIM28, TRIP13, TRIP6, TROAP, TUBG1, TUFM, TYMS, U2AF2, UBE2S, UBE2T, UNG, VARS1, WDR18, WDR5, WDR77, XRCC6, ZMYND19, ZWINT
